GO term: pseudouridine synthesis
Species: Mus musculus
Database: Gene Ontology annotations
Description: The intramolecular conversion of uridine to pseudouridine within an RNA molecule.
Identifier: GO:0001522
Synonyms: pseudouridylation
Parent terms: is a RNA modification
Child terms with annotated genes: rRNA pseudouridine synthesis (10); tRNA pseudouridine synthesis (10); snRNA pseudouridine synthesis (3); mRNA pseudouridine synthesis (11)
Aspect: biological process
Evidence codes: IBA biological aspect of ancestor; IEA electronic annotation

Genes annotated directly (2):
- Pus7 (pseudouridylate synthase 7): involved in, IEA; IBA
- Pus7l (pseudouridylate synthase 7-like): involved in, IEA; IBA

Genes annotated directly: involved in, IEA (14):
- Dkc1 (dyskeratosis congenita 1, dyskerin)
- Gar1 (GAR1 ribonucleoprotein)
- Naf1 (nuclear assembly factor 1 ribonucleoprotein)
- Nop10 (NOP10 ribonucleoprotein)
- Pus1 (pseudouridine synthase 1)
- Pus10 (pseudouridylate synthase 10)
- Pus3 (pseudouridine synthase 3)
- Pusl1 (pseudouridylate synthase-like 1)
- Rpusd1 (RNA pseudouridylate synthase domain containing 1)
- Rpusd2 (RNA pseudouridylate synthase domain containing 2)
- Rpusd3 (RNA pseudouridylate synthase domain containing 3)
- Rpusd4 (RNA pseudouridylate synthase domain containing 4)
- Trub1 (TruB pseudouridine (psi) synthase family member 1)
- Trub2 (TruB pseudouridine (psi) synthase family member 2)

Further genes annotated to more specific terms (2):
Tsr3, Nhp2
